# cholesteatoma of middle ear

Organism: Drosophila melanogaster
Source: Alliance of Genome Resources disease annotations
Evidence codes: IEA electronic annotation

A mass of KERATIN-producing squamous EPITHELIUM that resembles an inverted (suck-in) bag of skin in the MIDDLE EAR. It arises from the eardrum (TYMPANIC MEMBRANE) and grows into the MIDDLE EAR causing erosion of EAR OSSICLES and MASTOID that contains the INNER EAR.

Associated genes (7):
- Dif (Dorsal-related immunity factor): marker via orthology, IEA based on RELA (Hsa)
- dl (dorsal): marker via orthology, IEA based on RELA (Hsa)
- sima (similar): marker via orthology, IEA based on HIF1A (Hsa)
- Toll-9 (Toll-9): marker via orthology, IEA based on TLR2 (Hsa)
- Tehao (tehao): marker via orthology, IEA based on TLR2 (Hsa), TLR4 (Hsa)
- Tl (Toll): marker via orthology, IEA based on TLR2 (Hsa), TLR4 (Hsa)
- p53 (p53): marker via orthology, IEA based on TP53 (Hsa)

Identifier: DOID:10964
Synonyms: aural cholesteatoma; aural cholesteatomas; cholesteatoma of middle ear and/or mastoid; cholesteatoma of middle ear and mastoid; cholesteatoma of the middle ear; epidermosis of ear
Parent terms: is a middle ear disease; is a cholesteatoma
